Organism: Homo sapiens
Source: miEAA, TransmiR Transcription factors precursor

microRNAs (2):
hsa-mir-200c, hsa-mir-141

microRNA set: PLK1
